Organism: Mus musculus
Source: Gene Ontology annotations
Aspect: cellular component
Evidence codes: IBA biological aspect of ancestor; IEA electronic annotation; ISA sequence alignment; ISO sequence orthology; ISS sequence or structural similarity; NAS non-traceable author statement; TAS traceable author statement

Genes annotated directly (33):
- Mrps15: part of, NAS PMID:25838379; ISS; IBA; IEA; 2 more
- Chchd1 (coiled-coil-helix-coiled-coil-helix domain containing 1): part of, NAS PMID:25838379
- Mrps24: part of, NAS PMID:25838379; ISS; ISS PMID:10938081
- Mrps27: part of, NAS PMID:25838379; ISS; IEA; ISO
- Mrps11: part of, NAS PMID:25838379; ISS; IBA; IEA; 3 more
- Mrps9: part of, NAS PMID:25838379; ISS; IBA
- Mrps31: part of, NAS PMID:25838379; IEA; ISS
- Mrpl42: part of, IEA; ISO
- Mrps2: part of, NAS PMID:25838379; ISS; IBA; IEA; 2 more
- Mrps22: part of, NAS PMID:25838379; ISS; IBA; IEA; 1 more
- Mrps14: part of, NAS PMID:25838379; ISS; IBA; IEA; 2 more
- Mrps12: part of, NAS PMID:25838379; ISS; IEA; ISO; 1 more
- Mrps7 (mitchondrial ribosomal protein S7): part of, NAS PMID:25838379; ISS; IBA; IEA; 2 more
- Mrps23: part of, NAS PMID:25838379; ISS; ISS PMID:10938081
- Mrps21: part of, NAS PMID:25838379; ISS; ISO; ISS PMID:11402041
- Mrps10: part of, NAS PMID:25838379; IEA; ISS; ISO; 1 more
- Dap3 (death associated protein 3): part of, NAS PMID:25838379; ISS; IBA
- Mrps18b: part of, NAS PMID:25838379; ISS; IBA; IEA; 2 more
- Mrps28: part of, NAS PMID:25838379; ISS; IBA
- Aurkaip1 (aurora kinase A interacting protein 1): part of, NAS PMID:25838379
- Mrps17: part of, NAS PMID:25838379; IEA; ISS; IBA; 2 more
- Mrps6: part of, NAS PMID:25838379; ISS; IBA; IEA; 2 more
- Mrps26: part of, NAS PMID:25838379; IEA; ISS; IBA
- Ptcd3 (pentatricopeptide repeat domain 3): part of, NAS PMID:25838379
- Mrps5: part of, NAS PMID:25838379; ISS; IBA; IEA; 1 more
- mt-Rnr1 (12S rRNA, mitochondrial): part of, TAS PMID:7332926
- Mrps34: part of, NAS PMID:25838379; ISS; IBA
- Mrps33: part of, NAS PMID:25838379; ISS
- Mrps18a: part of, ISS; IBA; ISO; ISS PMID:11402041
- Mrps16: part of, NAS PMID:25838379; IBA; IEA; ISO; 1 more
- Mrps25: part of, NAS PMID:25838379; ISS; IBA; ISS PMID:10938081
- Mrps35: part of, NAS PMID:25838379; ISS; IBA
- Mrps18c: part of, NAS PMID:25838379; ISS; IBA; IEA; 1 more

GO term: mitochondrial small ribosomal subunit
The smaller of the two subunits of a mitochondrial ribosome.
Identifier: GO:0005763
Synonyms: mitochondrial ribosomal small subunit complex; mitochondrial ribosomal SSU complex
Parent terms: is a organellar small ribosomal subunit; is a mitochondrial protein-containing complex; part of mitochondrial ribosome
